chr15 101960459 101973591
Homo sapiens, miEAA, miRBase Cluster precursor

microRNAs (2):
- hsa-mir-1302-10
- hsa-mir-6859-3
